Set: SOX5
Species: Homo sapiens
Database: Harmonizome dataset MotifMap Predicted Transcription Factor Targets
Description: SRY (sex determining region Y)-box 5. This gene encodes a member of the SOX (SRY-related HMG-box) family of transcription factors involved in the regulation of embryonic development and in the determination of the cell fate. The encoded protein may act as a transcriptional regulator after forming a protein complex with other proteins. The encoded protein may play a role in chondrogenesis. A pseudogene of this gene is located on chromosome 8. Multiple transcript variants encoding distinct isoforms have been identified for this gene. [provided by RefSeq, Jul 2008] (NCBI Entrez Gene Database, 6660)
Set type: transcription factor
Association: target gene-transcription factor associations predicted using known transcription factor binding site motifs
Measurement: association by computational motif search

Genes (14):
MIR569, SCHIP1, HELT, MUC19, U2SURP, EPHA5, PRDM8, RAPGEF2, ZBTB38, ANK2, PRKAR2A, LMO4, ARHGEF12, TIAM2
